Hepatic Coma
Homo sapiens, Enrichr library DisGeNET

Set type: genes associated with a disease
Resource: https://www.disgenet.org

Genes (14):
ACHE GABRA1 GABRB1 GABRG2 GC GLUL LTA MAOA MAOB NOS1 OPRM1 PRKDC TNF TSPO
